Organism: Homo sapiens
Source: ChEA3 tissue library, circulatory
Content: genes co-expressed with the factor in samples of this tissue

Co-expressed genes (300):
AC006160.8, PGBD4P6, AC132479.4, RPS27AP14, URAD, CDX1, PGM5P4, MTND5P22, RSPO1, HBBP1, ELANE, BDKRB2, WNT5A, MRGPRF, MASP1, SLITRK6, HBE1, QSOX1, OR7E47P, NKX6-1, SST, OSR2, AC104389.2, FTLP16, ACOT12,
RP11-2G1.2, RP11-399D15.1, ADAMTS8, ASS1P6, PUDPP1, SMPDL3A, MTCYBP16, PTPN5, SGCZ, PTGER1, RP11-22C8.1, TRBV7-9, IQSEC3, VSTM2B, TCF21, GSTM5, ADAM33, HR, GNG5P1, SMIM43, LCE2B, CDK15, KCNG2, LCE2C, CH17-13I23.2,
PLPP3, DEFB108E, SLC13A2, SFRP1, RP11-114M1.3, RP11-467I20.5, MYO5BP2, RSPO2, SNAP25, TRBV5-8, TWIST2, MFAP4, TMEM190, ADH1A, AMBP, SCML2P1, HS6ST1, RP11-144C9.1, CPA6, PRRX2, DCN, SEMA3B, GUCA1A, RP5-1024G6.9, PTGES,
CALY, CYGB, PF4V1, SOCS1, LAYN, RIPOR3, RP11-218E15.1, ANGPTL2, AVPI1, SPON2, CD248, TBX2, CTD-2285G11.1, SPINK4, FGFR4, IGFBP4, SERPINF1, PCOLCE, ALPL, C10orf105, CHN1, LTBP4, KRT16P4, GCK, CCBE1,
DENND2A, MMP23A, TNFRSF19, VWA5A, FIBIN, GSTM4, NEFM, RP11-335M9.1, RP11-344N17.3, RP11-672F9.1, TMEM119, TRPA1, SLC38A4, HMGCLL1, COL6A1, PLEKHO2, CLDN23, GAPDHP26, ECM1, VSIR, FBLN1, ATP6V0CP3, OR8G5, TNXA, PXK,
RP11-404P21.8, F10, RASL11A, PC, RP11-12D5.5, MOXD1, TRAV30, RPS26P4, PRRT1, RNF112, EFS, PODN, GLT8D2, RP11-206L10.17, ADAMTS1, GLI1, GLIS1, CCDC177, RP11-404P21.9, THY1, AC098824.6, TWSG1, RARG, ESPNL, SLC51B,
SLC1A5, USP17L14P, C14orf132, VAT1L, FAM90A14, PNLIP, RAP2CP1, TRAV31, LIPA, INS-IGF2, NBPF3, HBD, DTX4, IRS1, SIX1, TRIM10, CICP10, HBG1, JDP2, ADRA1D, KNDC1, RP5-944M2.4, OR2P1P, GGT7, RP11-736N17.9,
COL6A2, ARHGAP20, HGF, RP11-305A4.5, IPPKP1, PODNL1, GS1-259H13.13, CD4, FZD7, CORO2B, GTF2IP1, SVEP1, NR2F1, VASN, MAB21L1, GREM1, FMN2, CRABP2, CTD-2008P7.6, PPP1R2P2, SNAI2, ZNF603P, RP11-388K12.3, DUSP29, PSG5,
HSPB6, CAMK1G, GSTM1, FYTTD1P1, MMP23B, OLFML3, RAB3IL1, RP11-168A11.4, CNTNAP5, NID2, SOD3, OR10Q1, KLF17P2, MXRA8, SOWAHD, AC026369.1, PRSS12, HGD, KRT12, LRRN4CL, IGFBP5, FOXF1, CAPNS1P1, COX6B1P2, E2F6P2,
GS1-541M1.2, MTRNR2L9, RP11-390C19.1, CLMP, DLST, SLC13A3, ATP6V1B1, PCDHGA12, PTN, EHBP1, CTD-2533K21.2, EEF1A1P37, MTND6P13, ACOX2, HTR1F, THPO, LEFTY1, IFNA11P, PGA5, WIPI1, CCDC33, RP11-759A9.2, HCG22, RP11-421B23.2, RP11-449I17.9,
B3GNT9, SMIM10, EEF1A1P20, ALX4, OR4F15, A4GNT, LINC02881, PRYP6, TBC1D2B, RP11-618K16.4, SELENBP1, RECK, KCNK2, FZD2, SECTM1, NPY, GIMD1, SLC2A10, HS3ST3A1, BHMT2, GRK5, PIANP, AGTR1, RP11-782K4.1, MFF,
RP11-589C21.1, TOMM20P3, RP11-424E7.3, PPIEL, MYH13, FAM20C, TBX3, TMEFF2, PDGFRB, FBLN5, SLC6A9, CRYGN, LLPHP1, SEMA7A, BDKRB1, ZCCHC24, PRCD, SPATS2L, HAS1, PNMA8B, SLC67A1, NUMBL, RP11-797H7.1, BMERB1, FLRT1

Transcription factor: NKX2-6 (NK2 homeobox 6)
